TMLHE (Homo sapiens): relations recorded in curated interaction databases

TMLHE interacts with ACAA2 (BioGRID) [PMID 33961781]; ACSM5 (BioGRID) [PMID 33961781]; AK4 (BioGRID) [PMID 33961781]; AMACR (BioGRID) [PMID 33961781]; ARHGEF26 (BioGRID) [PMID 33961781]; BTG3 (BioGRID) [PMID 33961781]; CLEC16A (BioGRID) [PMID 36538041]; CLPP (IntAct/BioGRID) [PMID 26058080, 32628020]; CSNK1E (BioGRID) [PMID 24981860]; CUL3 (BioGRID) [PMID 35563538]; DHRS2 (BioGRID) [PMID 33961781]; DNAJA2 (BioGRID) [PMID 33961781]; DNPEP (BioGRID) [PMID 33961781]; ETFBKMT (BioGRID) [PMID 33961781]; EXD2 (BioGRID) [PMID 32877691]; FAHD1 (BioGRID) [PMID 33961781]; FAM174A (BioGRID) [PMID 33961781]; GAPDHS (BioGRID) [PMID 33961781]; GPR45 (BioGRID) [PMID 33961781]; HSPD1 (IntAct/BioGRID) [PMID 29568061]; IMMP1L (IntAct/BioGRID) [PMID 31617661]; IMMP2L (IntAct/BioGRID) [PMID 31617661]; ISCA1 (BioGRID) [PMID 33961781]; JUN (IntAct) [PMID 25609649]; KLK5 (BioGRID) [PMID 33961781].
TMLHE interacts with LDHAL6B (BioGRID) [PMID 33961781]; LGALS9 (BioGRID) [PMID 31995728]; MED10 (IntAct) [PMID 15175163]; MED29 (IntAct) [PMID 15175163]; MED9 (IntAct) [PMID 15175163]; MRM2 (BioGRID) [PMID 33961781]; MRPL58 (IntAct) [PMID 20186120]; MRPS17 (BioGRID) [PMID 33961781]; MRPS2 (BioGRID) [PMID 33961781]; MRPS24 (BioGRID) [PMID 33961781]; MYL10 (BioGRID) [PMID 33961781]; NAA38 (BioGRID) [PMID 33961781]; NDUFS7 (BioGRID) [PMID 33961781]; NIPSNAP2 (BioGRID) [PMID 33961781]; NIPSNAP3A (BioGRID) [PMID 33961781]; NIPSNAP3B (BioGRID) [PMID 33961781]; OXCT2 (BioGRID) [PMID 33961781]; PCK1 (BioGRID) [PMID 33961781]; PDHA1 (BioGRID) [PMID 34079125]; PNPLA4 (BioGRID) [PMID 33961781]; RASL10B (BioGRID) [PMID 33961781]; RBL2 (IntAct) [PMID 17531812]; RPS21 (BioGRID) [PMID 24981860]; RPUSD3 (BioGRID) [PMID 33961781]; SDHAF4 (BioGRID) [PMID 27499296].
TMLHE interacts with SHC2 (BioGRID) [PMID 33961781]; SLC25A10 (BioGRID) [PMID 33961781]; SQSTM1 (IntAct) [PMID 20562859]; SSC4D (BioGRID) [PMID 33961781]; STIM2 (IntAct/BioGRID) [PMID 28514442, 33961781]; TRIM43 (BioGRID) [PMID 33961781]; TRIM67 (BioGRID) [PMID 36215168]; TRMU (BioGRID) [PMID 33961781]; TULP3 (BioGRID) [PMID 33187986]; UQCRFS1 (BioGRID) [PMID 33961781]; WWP2 (BioGRID) [PMID 25071155]; YARS2 (BioGRID) [PMID 33961781].